microRNA set: THSD4
Species: Homo sapiens
Database: miEAA, NPInter mature

microRNAs (5):
hsa-miR-1253, hsa-miR-132-3p, hsa-miR-580-3p, hsa-miR-6835-3p, hsa-miR-212-3p
